small sacral vertebrae
Rattus norvegicus, Rat Genome Database, Mammalian Phenotype annotations

reduced size of any or all of the bony segments of the spine located posterior to the lumbar vertebrae and anterior to the caudal vertebrae

Identifier: MP:0004657
Synonyms: decreased sacral vertebra size; reduced sacral vertebra size
Parent terms: is a abnormal sacral vertebrae morphology

Genes whose perturbation gives this phenotype (1):
- Nppc (natriuretic peptide C): PMID:29566041
